GO term: positive regulation of transcription by RNA polymerase I
Species: Xenopus tropicalis
Database: Gene Ontology annotations
Description: Any process that activates or increases the frequency, rate or extent of transcription mediated by RNA polymerase I.
Identifier: GO:0045943
Synonyms: positive regulation of transcription from Pol I promoter; positive regulation of transcription from RNA polymerase I promoter; up regulation of transcription from RNA polymerase I promoter; up-regulation of transcription from RNA polymerase I promoter; upregulation of transcription from RNA polymerase I promoter
Parent terms: is a regulation of transcription by RNA polymerase I; is a positive regulation of DNA-templated transcription
Regulates: positively regulates transcription by RNA polymerase I
Child terms with annotated genes: positive regulation of transcription of nucleolar large rRNA by RNA polymerase I (1)
Aspect: biological process
Evidence codes: IBA biological aspect of ancestor; IEA electronic annotation

Genes annotated directly (5):
- dhx33 (DEAH-box helicase 33): acts upstream of or within, IEA | involved in, IBA
- utp15 (UTP15, small subunit processome component): involved in, IBA
- LOC101734916 (nucleolar transcription factor 1-A): involved in, IBA
- wdr75 (WD repeat domain 75): acts upstream of or within, IEA | involved in, IBA
- ubtf (upstream binding transcription factor): involved in, IBA

Further genes annotated to more specific terms (1):
- pwp1 (PWP1 homolog, endonuclein)
